Organism: Caenorhabditis elegans
Source: WormBase phenotype annotations

Genes whose perturbation gives this phenotype (7):
- ceh-20 (Homeobox protein ceh-20): (RNAi) WBPaper00044285
- egl-13 (HMG box domain-containing protein;Transcription factor egl-13): (allele) WBPaper00006298
- lin-39 (Homeobox protein lin-39): (RNAi) WBPaper00044285
- mab-5 (Homeobox protein mab-5): (allele) WB:WBVar00143853
- unc-59 (Septin): (allele) WB:WBVar00143070
- unc-62 (Homeobox protein unc-62): (RNAi) WBPaper00044285
- unc-85 (putative histone chaperone asf-1): (allele) WBPaper00031891; (allele) WB:WBVar00143989

Further genes annotated to more specific terms (107):
- apr-1 (Adenomatous polyposis coli protein;Adenomatous polyposis coli protein-related protein 1)
- bar-1 (Beta-catenin/armadillo-related protein 1)
- bed-3 (Zinc finger BED domain-containing protein 3)
- C37A2.t1 (tRNA-Cys)
- C49A1.11 (ncRNA)
- cdc-14 (Tyrosine-protein phosphatase cdc-14)
- cdf-1 (Cation diffusion facilitator family protein 1;Zinc transporter 1)
- cdk-8 (Cyclin-dependent kinase 8)
- ced-3 (Cell death protein 3 subunit p17)
- ceh-34 (Homeobox protein ceh-34)
- chw-1 (CHp/Wrch Rho-like protein homolog)
- cki-1 (Cyclin-dependent kinase inhibitor 1)
- cog-1 (Homeobox domain-containing protein)
- cul-1 (Cullin-1)
- cwn-1 (Protein Wnt-1)
- cye-1 (G1/S-specific cyclin-E)
- dpy-22 (Mediator of RNA polymerase II transcription subunit 12)
- egl-15 (Myoblast growth factor receptor egl-15;receptor protein-tyrosine kinase)
- egl-18 (Putative transcription factor egl-18)
- egl-20 (Protein Wnt)
- egl-27 (Egg-laying defective protein 27;GATA-type domain-containing protein)
- egl-31
- egl-38 (Paired box protein 5 homolog)
- egl-44 (TEA domain-containing protein;Transcription enhancer factor-like protein egl-44)
- egl-46 (Transcription factor egl-46)
- epc-1 (Enhancer of polycomb-like protein)
- eya-1 (Protein phosphatase eya-1)
- F22E12.3 (ShKT domain-containing protein)
- F55A8.7
- gex-3 (Membrane-associated protein gex-3)
- gldi-8 (C2H2-type domain-containing protein)
- gon-2 (LSDAT_euk domain-containing protein;Transient receptor potential channel)
- gon-4 (GON-4-like protein)
- ham-1 (Stork-head box protein ham-1)
- ham-3 (SWI/SNF chromatin-remodeling accessory subunit 1)
- hlh-1 (Myoblast determination protein 1 homolog)
- hlh-8 (Twist-related protein)
- hmg-1.2 (High mobility group protein 1.2)
- let-381 (Forkhead box protein F)
- let-60 (Ras protein let-60)
- let-765 (Protein strawberry notch homolog)
- lin-1 (ETS domain-containing protein)
- lin-14 (Protein lin-14)
- lin-15
- lin-15A (Protein lin-15A)
- lin-15B (Protein lin-15B)
- lin-17 (Frizzled-4)
- lin-18 (Inactive tyrosine-protein kinase RYK)
- lin-23 (F-box domain-containing protein;F-box/WD repeat-containing protein lin-23)
- lin-25 (Protein lin-25)
- lin-26 (Transcription factor lin-26)
- lin-29 (C2H2-type domain-containing protein;Zinc finger transcription factor lin-29)
- lin-31 (Protein lin-31)
- lin-35 (Retinoblastoma-like protein homolog lin-35)
- lin-44
- lin-47
- lin-49 (Protein lin-49)
- lip-1 (Dual specificity protein phosphatase lip-1)
- lit-1 (Serine/threonine kinase NLK)
- mab-19
- mab-3 (Protein male abnormal 3)
- mab-9 (T-box protein 12)
- mek-2 (Dual specificity mitogen-activated protein kinase kinase mek-2)
- mev-1 (Succinate dehydrogenase cytochrome b560 subunit, mitochondrial)
- mig-14 (Protein wntless homolog)
- mig-2 (Ras-related C3 botulinum toxin substrate 1;Signal recognition particle protein)
- mls-2 (Homeobox protein mls-2)
- mpk-1 (Mitogen-activated protein kinase mpk-1)
- oac-48 (Acyl_transf_3 domain-containing protein)
- osm-11 (Notch ligand osm-11)
- pie-1 (Pharynx and intestine in excess protein 1)
- pop-1 (Protein pop-1)
- pry-1 (Axin-like protein pry-1)
- R03C1.6 (ncRNA)
- R06B9.7
- R06C1.15
- ref-1 (Regulator of fusion ref-1)
- rnt-1 (Runt-related transcription factor rnt-1)
- sem-4 (Spalt-like protein sem-4)
- sem-5 (Sex muscle abnormal protein 5)
- set-2 (Histone-lysine N-methyltransferase set-2)
- skr-7 (Skp1-related protein)
- sli-1 (E3 ubiquitin-protein ligase CBL)
- soc-2 (Leucine-rich repeat protein soc-2)
- sop-3 (Mediator complex subunit 1;Mediator of RNA polymerase II transcription subunit 1.1)
- sos-1 (Son of sevenless homolog)
- sptf-3 (Specificity protein transcription factor 3)
- sup-17 (Disintegrin and metalloproteinase domain-containing protein 10 homolog)
- sur-5 (Acetoacetyl-CoA synthetase)
- swsn-1 (SANT domain-containing protein;SWI/SNF complex subunit SMARCC2;SWIRM-assoc_1 domain-containing protein)
- swsn-4 (SWI/SNF chromatin remodeling complex core catalytic subunit swsn-4)
- sys-1 (Beta-catenin homolog sys-1)
- T23G4.128
- T25C12.11 (ncRNA)
- T25C12.12 (ncRNA)
- tcl-2 (T-cell defective protein 2)
- tlp-1 (Zinc finger protein tlp-1)
- tra-1 (Sex-determining transformer protein 1)
- trd-1 (Tetratricopeptide repeat-containing protein trd-1)
- unc-3 (Transcription factor unc-3)
- unc-83 (KASH domain-containing protein;Nuclear migration protein unc-83)
- unc-84 (Nuclear migration and anchoring protein unc-84)
- unc-86 (Transcription factor unc-86)
- W10C8.17 (ncRNA)
- wrm-1 (Armadillo repeat-containing protein wrm-1)
- wve-1 (WH2 domain-containing protein;Wiskott-Aldrich syndrome protein family member)
- Y111B2A.34 (ncRNA)

Phenotype: postembryonic cell lineage variant
The descendants of a postembryonic precursor cell exhibit altered developmental programs compared to their counterparts in control animals.
Identifier: WBPhenotype:0000825
Parent terms: is a lineage variant
Child terms with annotated genes: M lineage variant (15); P lineages variant (56); extra cell division postembryonic (21); male specific lineage variant (10); V lineages variant (10); T lineages variant (13); Q lineage variant (5); gonadal lineage variant (5)
